Organism: Homo sapiens
Source: Enrichr library DisGeNET
Set type: genes associated with a disease
Resource: https://www.disgenet.org

Genes (46):
TSC1 MME ANGPTL4 EPAS1 VHL PLAGL1 CLU MIB1 PTPRC ITGA2B MKI67 SETD2 ELOA TGFA MIR200B AQP1 SST MMP1 CXCL12 MMP3 NES SERPINE1 SLC2A1 HIF1A MIR200A
VTN PROM1 PLAU ELOB PGF EGFR SESN2 CXCR4 IKZF1 HTC2 HOXA9 CCND1 TCHP ALB VEGFA XRCC1 RWDD3 MIR196A2 EPO PPP1R2C NDRG1

Set: Hemangioblastoma
